GO term: meiotic spindle pole
Species: Homo sapiens
Database: Gene Ontology annotations
Description: Either of the ends of a meiotic spindle, a spindle that forms as part of meiosis, where spindle microtubules are organized; usually contains a microtubule organizing center and accessory molecules, spindle microtubules and astral microtubules.
Identifier: GO:0090619
Parent terms: is a spindle pole; part of meiotic spindle
Aspect: cellular component
Evidence codes: IBA biological aspect of ancestor; IEA electronic annotation

Genes annotated directly (2):
- CNTRL (centriolin): located in, IEA
- KASH5 (KASH domain containing 5): is active in, IBA | located in, IEA
